PC(18:3(6Z,9Z,12Z)/22:5(7Z,10Z,13Z,16Z,19Z))
Homo sapiens, Harmonizome dataset HMDB Metabolites of Enzymes

Link: http://www.hmdb.ca/metabolites/HMDB08188
Set type: metabolite
Association: protein-metabolite associations by manual literature curation
Measurement: association by literature curation

Genes (77):
- ABCB4 (ATP binding cassette subfamily B member 4)
- APOA5 (apolipoprotein A5)
- ARFGAP1 (ARF GTPase activating protein 1)
- ATP10A (ATPase phospholipid transporting 10A (putative))
- ATP10B (ATPase phospholipid transporting 10B (putative))
- ATP10D (ATPase phospholipid transporting 10D (putative))
- ATP11A (ATPase phospholipid transporting 11A)
- ATP11B (ATPase phospholipid transporting 11B (putative))
- ATP11C (ATPase phospholipid transporting 11C (ATP11C blood group))
- ATP8A1 (ATPase phospholipid transporting 8A1)
- ATP8A2 (ATPase phospholipid transporting 8A2)
- ATP8B1 (ATPase phospholipid transporting 8B1)
- ATP8B2 (ATPase phospholipid transporting 8B2)
- ATP8B3 (ATPase phospholipid transporting 8B3)
- ATP8B4 (ATPase phospholipid transporting 8B4 (putative))
- ATP9A (ATPase phospholipid transporting 9A)
- BDH1 (3-hydroxybutyrate dehydrogenase 1)
- CEPT1 (choline/ethanolamine phosphotransferase 1)
- CHKA (choline kinase alpha)
- CHPT1 (choline phosphotransferase 1)
- CLC (Charcot-Leyden crystal galectin)
- LCAT (lecithin-cholesterol acyltransferase)
- LPCAT1 (lysophosphatidylcholine acyltransferase 1)
- LPCAT2 (lysophosphatidylcholine acyltransferase 2)
- LPCAT3 (lysophosphatidylcholine acyltransferase 3)
- LRAT (lecithin retinol acyltransferase)
- LYPLA1 (lysophospholipase 1)
- LYPLA2 (lysophospholipase 2)
- MOGAT2 (monoacylglycerol O-acyltransferase 2)
- PCTP (phosphatidylcholine transfer protein)
- PCYT1A (phosphate cytidylyltransferase 1A, choline)
- PCYT1B (phosphate cytidylyltransferase 1B, choline)
- PEBP1 (phosphatidylethanolamine binding protein 1)
- PEBP4 (phosphatidylethanolamine binding protein 4)
- PEMT (phosphatidylethanolamine N-methyltransferase)
- PITPNA (phosphatidylinositol transfer protein alpha)
- PITPNB (phosphatidylinositol transfer protein beta)
- PITPNM1 (phosphatidylinositol transfer protein membrane associated 1)
- PITPNM2 (phosphatidylinositol transfer protein membrane associated 2)
- PITPNM3 (PITPNM family member 3)
- PLA2G10 (phospholipase A2 group X)
- PLA2G12A (phospholipase A2 group XIIA)
- PLA2G12B (phospholipase A2 group XIIB)
- PLA2G15 (phospholipase A2 group XV)
- PLA2G1B (phospholipase A2 group IB)
- PLA2G2A (phospholipase A2 group IIA)
- PLA2G2C (phospholipase A2 group IIC)
- PLA2G2D (phospholipase A2 group IID)
- PLA2G2E (phospholipase A2 group IIE)
- PLA2G2F (phospholipase A2 group IIF)
- PLA2G3 (phospholipase A2 group III)
- PLA2G4A (phospholipase A2 group IVA)
- PLA2G4B (phospholipase A2 group IVB)
- PLA2G4C (phospholipase A2 group IVC)
- PLA2G4D (phospholipase A2 group IVD)
- PLA2G4E (phospholipase A2 group IVE)
- PLA2G4F (phospholipase A2 group IVF)
- PLA2G5 (phospholipase A2 group V)
- PLA2G6 (phospholipase A2 group VI)
- PLB1 (phospholipase B1)
- PLCD3 (phospholipase C delta 3)
- PLD1 (phospholipase D1)
- PLD2 (phospholipase D2)
- PLD3 (phospholipase D family member 3)
- PLD4 (phospholipase D family member 4)
- PLD6 (phospholipase D family member 6)
- PLSCR1 (phospholipid scramblase 1)
- PLSCR2 (phospholipid scramblase 2)
- PLSCR3 (phospholipid scramblase 3)
- PLSCR4 (phospholipid scramblase 4)
- PLSCR5 (phospholipid scramblase family member 5)
- PLTP (phospholipid transfer protein)
- PNPLA6 (patatin like domain 6, lysophospholipase)
- PTDSS1 (phosphatidylserine synthase 1)
- SCGB1A1 (secretoglobin family 1A member 1)
- SGMS1 (sphingomyelin synthase 1)
- SGMS2 (sphingomyelin synthase 2)
